Organism: Homo sapiens
Source: GenCC gene-disease validity submissions

Genes (1):
- C1R (complement C1r): strong (autosomal dominant, Genomics England PanelApp); strong (autosomal dominant, Labcorp Genetics (formerly Invitae)) PMID:27745832 PMID:30025171; definitive (autosomal dominant, G2P) PMID:31749804

Disease: Ehlers-Danlos syndrome, periodontal type 1
Identifier: MONDO:0020684
